# negative regulation of DNA-templated transcription

Organism: Gallus gallus
Source: Gene Ontology annotations
Aspect: biological process
Further genes annotated only to more specific terms: 360
Evidence codes: IBA biological aspect of ancestor; IDA direct assay; IEA electronic annotation; IMP mutant phenotype; ISS sequence or structural similarity; NAS non-traceable author statement; TAS traceable author statement

Any process that stops, prevents, or reduces the frequency, rate or extent of cellular DNA-templated transcription.

Genes annotated directly (23):
- HMX1 (H6 family homeobox 1): involved in, IMP PMID:11060230; IBA
- GATA3 (GATA binding protein 3): involved in, IMP PMID:19924793; ISS; IEA
- BASP1 (brain abundant membrane attached signal protein 1): involved in, IDA PMID:19297618; IBA; IEA
- LHX9 (LIM homeobox 9): involved in, IDA PMID:19545367
- CBFA2T2 (CBFA2/RUNX1 partner transcriptional co-repressor 2): involved in, IEA; IBA
- CRY2 (cryptochrome circadian regulator 2): involved in, IBA; IEA; ISS
- CBFA2T3 (CBFA2/RUNX1 translocation partner 3): involved in, IEA; IBA
- GLI3 (GLI family zinc finger 3): involved in, IDA PMID:20155426; IEA
- MTERF3 (mitochondrial transcription termination factor 3): involved in, IBA; IEA; ISS
- IKZF1 (IKAROS family zinc finger 1): involved in, IMP PMID:20602434; ISS
- ZNF706 (zinc finger protein 706): involved in, ISS; IEA
- LHX1 (LIM homeobox 1): involved in, IDA PMID:19545367; IEA
- HDAC4 (histone deacetylase 4): involved in, TAS PMID:12711221
- CIPC (CLOCK interacting pacemaker): involved in, IEA; IBA
- ISL1 (ISL LIM homeobox 1): involved in, IDA PMID:20711475
- SKIL (SKI like proto-oncogene): involved in, IMP PMID:9927733
- BMP4 (bone morphogenetic protein 4): involved in, NAS PMID:9473323; IEA
- NFIL3 (nuclear factor, interleukin 3 regulated): involved in, ISS; IEA
- SOX21 (SRY-box 21): involved in, IDA PMID:10473124
- SOX14 (SRY-box 14): involved in, IDA PMID:10473124
- PDCD4 (programmed cell death 4): involved in, IDA PMID:15334056; IEA; ISS
- BCL6 (BCL6 transcription repressor): involved in, IEA; ISS PMID:10490661; ISS PMID:15577913
- TGIF1 (TGFB induced factor homeobox 1): involved in, IDA PMID:7667102

Genes annotated directly: involved in, IBA (33):
A0A8V0X2U4, A0A8V0X6G2, A0A8V0X9J9, A0A8V1AA19, ALX1, CIART, DNMT3A, EZH1, KCTD15, L3MBTL1, L3MBTL2, L3MBTL4, LOC395100, MDFIC2, MIDEAS, PHC1, PHC2, PHC3, RCOR1, RCOR3, SAMD11, SAMD7, SCMH1, SCML4, SMYD2,
SMYD3, TRERF1, TRIM24, TRIM66, WTIP, ZBTB21, ZNF503, ZNF541

Genes annotated directly: involved in, IEA; ISS (10):
- BAP1 (BRCA1 associated protein 1)
- CAPN3 (calpain 3)
- HDAC9 (histone deacetylase 9)
- HHEX (hematopoietically expressed homeobox)
- LOXL2 (lysyl oxidase like 2)
- RIOX1 (ribosomal oxygenase 1)
- SIX3 (SIX homeobox 3)
- TBX3 (T-box transcription factor 3)
- ZBTB14 (zinc finger and BTB domain containing 14)
- ZEB1 (zinc finger E-box binding homeobox 1)

Genes annotated directly: involved in, IEA (238):
A0A8V0X0V1, A0A8V0X885, A0A8V0XAB0, A0A8V0YCN1, A0A8V0YHD2, A0A8V0YVC0, A0A8V0YYC6, A0A8V0ZF08, A0A8V0ZUP5, A0A8V1A2V2, AES, ANKRD1, ASCL1, ATOH8, ATP8B1, ATXN1, BCOR, BEND5, BEND6, BHLHE40, BHLHE41, BMP2, BMP7, BPTF, BRCA1,
BRD7, BTAF1, C2H8ORF76, CALR, CASP8AP2, CBX3, CBX4, CBX5, CD38, CDK5R1, CDYL, CDYL2, CEBPA, CENPF, CHD4, CIITA, CLOCK, CNOT7, COMMD7, CREB3L1, CREBZF, CRYAB, CTBP1, CTBP2, CTBPL,
CTCF, CTNNB1, DAB2IP, DACH1, DDX54, DEAF1, DKK3, DMAP1, E2F1, E2F7, E2F8, ELF3, ELK3, ELK4, EREG, ERN2, FAM129B, FERD3L, FLCN, FOXG1, FOXK1, FOXK2, FOXM1, FOXP1, FOXP2,
GAS6, GATA6, GATAD2A, GCLC, GFI1, GLIS2, GON4L, GREM1, HDAC1, HDAC10, HDAC3, HES1, HEY1, HEYL, HIF1AN, HINFP, HIVEP1, HMGB2, HNF4A, HSBP1, HSBP1L1, HSF5, HSPA8, ID1, ID2,
ID3, ID4, INFG, ING4, INPP5K, IRF1, IRF2BP2, JAZF1, JUN, KAT6A, KAT6B, KDM4A, KDM5B, KLF10, KLF11, LANCL2, LOC100857637, LOC100858505, LOC101747443, LOC101749299, LOC101749377, LOC107048990, MDM2, MECOM, MINA,
MLXIPL, MTA3, MYB, MYBBP1A, NAB1, NAB2, NACC2, NCOR1, NCOR2, NELFB, NELFCD, NKRF, NKX3-1, NKX6-2, NONO, NOTCH1, NPAT, NR0B2, NR1D1, NR1D2, NR3C1, OTUD5, PA2G4, PAX2, PBXIP1,
PCGF6, PEX14, PFDN5, PHB2, PHF12, PHF24, PIAS4, PLCB1, POU3F3, PPHLN1, PPM1F, PRDM16, PRDM6, PRDM8, PRICKLE1, PROX1, PSPC1, PTCH1, PTPRK, QARS, RARA, RB1, RBBP8, RBPJ, RERE,
RPS6KA5, RSF1, RUNX1T1, RUNX2, SALL1, SCAI, SFPQ, SFRP1, SFRP2, SHC1, SIN3A, SIN3B, SIRT2, SIX5, SMARCA2, SMARCA4, SMO, SNW1, SOX7, SOX9, SP3, SUDS3, SUV39H2, TAF7, TBL1XR1,
TBR1, TBX2, TBX21, TBX22, TCF7L2, TFAP4, THAP8, THRA, TIMELESS, TLE1, TLE3, TMPRSS6, TOB2, TRAF6, TSHZ3, TWIST1, UBE2I, UIMC1, WT1, WWP1, WWTR1, XRCC5, YAF2, YAP1, YWHAQ,
ZBTB33, ZBTB38, ZC3H4, ZC3H6, ZFPM2, ZGPAT, ZHX2, ZHX3, ZMYM2, ZMYND11, ZMYND8, ZNF148, ZNF827

Genes annotated directly: involved in, IBA; IEA (20):
- ZNF318 (zinc finger protein 318)
- VGLL4 (vestigial like family member 4)
- KDM8 (lysine demethylase 8)
- CIR1 (corepressor interacting with RBPJ, 1)
- ZNF639 (zinc finger protein 639)
- SIRT1 (sirtuin 1)
- CRY1 (cryptochrome circadian regulator 1)
- MDFIC (MyoD family inhibitor domain containing)
- DEPDC1 (DEP domain containing 1)
- SBNO2 (strawberry notch homolog 2)
- GMNN (geminin DNA replication inhibitor)
- TRIM28 (tripartite motif containing 28)
- LIMD1 (LIM domains containing 1)
- SMARCE1 (SWI/SNF related, matrix associated, actin dependent regulator of chromatin, subfamily e, member 1)
- REST (RE1 silencing transcription factor)
- ZNF703 (zinc finger protein 703)
- SFMBT1 (Scm like with four mbt domains 1)
- BAHD1 (bromo adjacent homology domain containing 1)
- PRDM5 (PR/SET domain 5)
- L3MBTL3 (L3MBTL histone methyl-lysine binding protein 3)

Genes annotated directly: involved in, ISS (5):
- KHDRBS1 (KH RNA binding domain containing, signal transduction associated 1)
- ZBTB7A (zinc finger and BTB domain containing 7A)
- RBBP7 (RB binding protein 7, chromatin remodeling factor)
- XRCC6 (X-ray repair cross complementing 6)
- HNRNPKL (heterogeneous nuclear ribonucleoprotein K like)

Identifier: GO:0045892
Synonyms: down regulation of transcription, DNA-dependent; down-regulation of transcription, DNA-dependent; downregulation of transcription, DNA-dependent; negative regulation of cellular transcription, DNA-dependent; negative regulation of transcription, DNA-dependent; negative regulation of transcription, DNA-templated
Parent terms: is a regulation of DNA-templated transcription; is a negative regulation of RNA biosynthetic process
Regulates: negatively regulates DNA-templated transcription
Child terms with annotated genes: negative regulation of transcription by RNA polymerase II (472); negative regulation of transcription by RNA polymerase I (7); negative regulation of transcription by RNA polymerase III (2); negative regulation of DNA-templated transcription, elongation (14); negative regulation of termination of DNA-templated transcription (2); negative regulation of lncRNA transcription (2); negative regulation of miRNA transcription (14); negative regulation of DNA-templated transcription initiation (3)
